Organism: Rattus norvegicus
Source: Gene Ontology annotations
Aspect: biological process
Evidence codes: IBA biological aspect of ancestor; IEA electronic annotation; ISO sequence orthology

Genes annotated directly (1):
- Treh (trehalase): involved in, IBA; IEA; ISO

GO term: trehalose catabolic process
The chemical reactions and pathways resulting in the breakdown of trehalose, a disaccharide that consists of two molecules of glucose and is isomeric with sucrose.
Identifier: GO:0005993
Synonyms: mycose catabolic process; mycose catabolism; mykose catabolic process; mykose catabolism; trehalose breakdown; trehalose catabolism
Parent terms: is a trehalose metabolic process; is a disaccharide catabolic process
